Relations of Homo sapiens SEC22C in curated interaction databases, through Pathway Commons

SEC22C interacts with ABAT (IntAct/BioGRID) [PMID 26186194, 28514442, 33961781]; ACADS (IntAct/BioGRID) [PMID 26186194, 28514442, 33961781]; CFTR (IntAct) [PMID 35156780]; FATE1 (IntAct/BioGRID) [PMID 25416956, 26871637]; GJA8 (IntAct/BioGRID) [PMID 32296183]; HK3 (IntAct/BioGRID) [PMID 26186194, 28514442]; IL1RN (IntAct/BioGRID) [PMID 26186194, 28514442, 33961781]; LIME1 (IntAct/BioGRID) [PMID 32296183]; POLG2 (IntAct/BioGRID) [PMID 26186194, 28514442, 33961781]; SERPINA12 (IntAct/BioGRID) [PMID 26186194, 28514442, 33961781]; ZSCAN29 (IntAct/BioGRID) [PMID 32296183].